# BLOC-1 complex (GO:0031083)

Organism: Caenorhabditis elegans
Source: WormEnrichr library Coexpression Predicted GO Cellular Component 2018
Set type: genes predicted for the term from their co-expression with genes already linked to it

Genes (86):
C07H6.2 wdr-4 apc-11 ubc-9 mrg-1 tbp-1 mei-1 mals-1 cyb-2.1 mif-3 rnf-5 bud-31 C24D10.6 dlc-1 exos-3 rpb-12 hsb-1 T13F2.2 rpb-5 arl-8 taf-10 cni-1 mxl-1 lin-37 spcs-2
cdk-7 ran-1 mutd-1 sftb-6 pal-1 his-74 kbp-2 ssup-72 mdt-8 let-49 cyb-2.2 dscc-1 ubc-16 pos-1 lin-54 kbp-3 rpb-9 W09G3.8 cfap-20 kbp-1 rbx-1 fndc-1 adbp-1 blos-4 tag-321
dnc-6 dhfr-1 C01G5.5 bath-41 bir-1 rpb-7 pigc-1 T01C3.2 Y57E12AL.6 cyn-11 ska-1 ccnk-1 arv-1 cutc-1 T03F1.12 dib-1 psf-1 taf-13 lsm-1 dpy-30 prel-1 F25G6.8 rfc-3 pbs-7 C08B6.8
blos-1 pie-1 phip-1 sut-6 pmlr-1 dvc-1 cks-1 mvb-12 air-1 kbp-4 psf-2
